critical COVID-19
Rattus norvegicus, Rat Genome Database disease ontology annotations

A COVID-19 that is characterized by the criteria for acute respiratory distress syndrome (ARDS), sepsis, septic shock, or other conditions that would normally require the provision of life sustaining therapies such as mechanical ventilation (invasive or non-invasive) or vasopressor therapy.

Identifier: DOID:0081012
Synonyms: critical COVID19; critical SARS-CoV-2 infection
Parent terms: is a COVID-19
Evidence codes: ISO sequence orthology

Genes annotated directly (2):
- Fut2 (fucosyltransferase 2): ISO PMID:35255492
- Tlr3 (toll-like receptor 3): susceptibility, ISO PMID:38868379
